Organism: Homo sapiens
Source: miEAA, GO Annotations indirect mature

microRNAs (552):
hsa-let-7a-3p, hsa-let-7a-5p, hsa-let-7b-3p, hsa-let-7b-5p, hsa-let-7c-5p, hsa-let-7d-5p, hsa-let-7e-5p, hsa-let-7f-1-3p, hsa-let-7f-2-3p, hsa-let-7f-5p, hsa-let-7g-5p, hsa-let-7i-5p, hsa-miR-1-3p, hsa-miR-100-3p, hsa-miR-100-5p, hsa-miR-106a-3p, hsa-miR-106b-5p, hsa-miR-10b-3p, hsa-miR-1178-3p, hsa-miR-1180-3p, hsa-miR-1185-1-3p, hsa-miR-1185-2-3p, hsa-miR-122-3p, hsa-miR-1224-3p, hsa-miR-1226-3p,
hsa-miR-1226-5p, hsa-miR-122b-3p, hsa-miR-122b-5p, hsa-miR-1231, hsa-miR-1233-5p, hsa-miR-1234-3p, hsa-miR-1236-3p, hsa-miR-1237-3p, hsa-miR-124-3p, hsa-miR-1245a, hsa-miR-1248, hsa-miR-1252-5p, hsa-miR-125a-3p, hsa-miR-1266-3p, hsa-miR-1270, hsa-miR-1272, hsa-miR-1273h-5p, hsa-miR-1279, hsa-miR-1281, hsa-miR-1288-5p, hsa-miR-129-1-3p, hsa-miR-129-2-3p, hsa-miR-129-5p, hsa-miR-1303, hsa-miR-1304-3p,
hsa-miR-1304-5p, hsa-miR-1324, hsa-miR-133b, hsa-miR-1343-3p, hsa-miR-142-3p, hsa-miR-143-5p, hsa-miR-145-3p, hsa-miR-1468-3p, hsa-miR-149-3p, hsa-miR-149-5p, hsa-miR-152-5p, hsa-miR-1537-5p, hsa-miR-155-5p, hsa-miR-16-5p, hsa-miR-17-3p, hsa-miR-182-3p, hsa-miR-1827, hsa-miR-185-3p, hsa-miR-185-5p, hsa-miR-186-3p, hsa-miR-186-5p, hsa-miR-18a-3p, hsa-miR-190a-3p, hsa-miR-1911-3p, hsa-miR-1913,
hsa-miR-1914-3p, hsa-miR-193b-5p, hsa-miR-194-3p, hsa-miR-196a-5p, hsa-miR-196b-5p, hsa-miR-197-3p, hsa-miR-1976, hsa-miR-19a-3p, hsa-miR-19b-3p, hsa-miR-200b-3p, hsa-miR-200c-3p, hsa-miR-200c-5p, hsa-miR-203a-5p, hsa-miR-203b-3p, hsa-miR-204-5p, hsa-miR-2053, hsa-miR-20a-5p, hsa-miR-21-3p, hsa-miR-21-5p, hsa-miR-211-5p, hsa-miR-2113, hsa-miR-2114-3p, hsa-miR-2115-5p, hsa-miR-212-3p, hsa-miR-216b-3p,
hsa-miR-218-5p, hsa-miR-221-3p, hsa-miR-221-5p, hsa-miR-223-3p, hsa-miR-223-5p, hsa-miR-224-5p, hsa-miR-2276-3p, hsa-miR-23a-5p, hsa-miR-23b-5p, hsa-miR-2681-5p, hsa-miR-26a-5p, hsa-miR-26b-5p, hsa-miR-29a-3p, hsa-miR-29a-5p, hsa-miR-29b-3p, hsa-miR-29c-3p, hsa-miR-302a-5p, hsa-miR-302f, hsa-miR-3074-5p, hsa-miR-30a-3p, hsa-miR-30a-5p, hsa-miR-30b-3p, hsa-miR-30c-1-3p, hsa-miR-30c-2-3p, hsa-miR-30e-3p,
hsa-miR-31-5p, hsa-miR-3119, hsa-miR-3120-5p, hsa-miR-3121-3p, hsa-miR-3122, hsa-miR-3124-3p, hsa-miR-3127-3p, hsa-miR-3133, hsa-miR-3140-5p, hsa-miR-3149, hsa-miR-3152-5p, hsa-miR-3155a, hsa-miR-3155b, hsa-miR-3161, hsa-miR-3163, hsa-miR-3170, hsa-miR-3171, hsa-miR-3173-3p, hsa-miR-3176, hsa-miR-3180-5p, hsa-miR-3182, hsa-miR-3184-5p, hsa-miR-3187-3p, hsa-miR-32-3p, hsa-miR-32-5p,
hsa-miR-3202, hsa-miR-320a-3p, hsa-miR-323a-5p, hsa-miR-324-3p, hsa-miR-329-3p, hsa-miR-329-5p, hsa-miR-335-5p, hsa-miR-33a-3p, hsa-miR-342-5p, hsa-miR-34a-5p, hsa-miR-34b-3p, hsa-miR-3606-3p, hsa-miR-3606-5p, hsa-miR-361-5p, hsa-miR-3614-5p, hsa-miR-3615, hsa-miR-362-3p, hsa-miR-3646, hsa-miR-3650, hsa-miR-365a-3p, hsa-miR-365b-3p, hsa-miR-3662, hsa-miR-3663-5p, hsa-miR-3664-3p, hsa-miR-3671,
hsa-miR-3679-3p, hsa-miR-3682-3p, hsa-miR-3689a-3p, hsa-miR-3689b-3p, hsa-miR-3689c, hsa-miR-3689d, hsa-miR-3690, hsa-miR-3691-5p, hsa-miR-371a-5p, hsa-miR-371b-5p, hsa-miR-372-5p, hsa-miR-373-5p, hsa-miR-374a-3p, hsa-miR-376b-5p, hsa-miR-376c-5p, hsa-miR-378a-3p, hsa-miR-378a-5p, hsa-miR-378b, hsa-miR-378c, hsa-miR-378d, hsa-miR-378e, hsa-miR-378f, hsa-miR-378h, hsa-miR-378i, hsa-miR-3913-5p,
hsa-miR-3919, hsa-miR-3920, hsa-miR-3922-3p, hsa-miR-3929, hsa-miR-3934-3p, hsa-miR-3934-5p, hsa-miR-3938, hsa-miR-3941, hsa-miR-3942-3p, hsa-miR-3974, hsa-miR-3976, hsa-miR-3977, hsa-miR-409-3p, hsa-miR-410-3p, hsa-miR-411-5p, hsa-miR-422a, hsa-miR-423-5p, hsa-miR-4252, hsa-miR-4254, hsa-miR-4258, hsa-miR-4264, hsa-miR-4271, hsa-miR-4276, hsa-miR-4279, hsa-miR-4282,
hsa-miR-429, hsa-miR-4302, hsa-miR-4320, hsa-miR-4433a-3p, hsa-miR-4433b-3p, hsa-miR-4435, hsa-miR-4438, hsa-miR-4445-5p, hsa-miR-4450, hsa-miR-4452, hsa-miR-4454, hsa-miR-4458, hsa-miR-4464, hsa-miR-4468, hsa-miR-4475, hsa-miR-4478, hsa-miR-4485-5p, hsa-miR-4495, hsa-miR-4500, hsa-miR-4505, hsa-miR-450a-1-3p, hsa-miR-4533, hsa-miR-4540, hsa-miR-4635, hsa-miR-4638-5p,
hsa-miR-4639-5p, hsa-miR-4641, hsa-miR-4649-3p, hsa-miR-4651, hsa-miR-4652-3p, hsa-miR-466, hsa-miR-4664-5p, hsa-miR-4665-3p, hsa-miR-4672, hsa-miR-4680-3p, hsa-miR-4683, hsa-miR-4687-3p, hsa-miR-4690-3p, hsa-miR-4691-3p, hsa-miR-4695-3p, hsa-miR-4695-5p, hsa-miR-4697-3p, hsa-miR-4701-5p, hsa-miR-4711-3p, hsa-miR-4716-5p, hsa-miR-4722-3p, hsa-miR-4722-5p, hsa-miR-4725-3p, hsa-miR-4727-5p, hsa-miR-4728-5p,
hsa-miR-4731-5p, hsa-miR-4733-5p, hsa-miR-4735-5p, hsa-miR-4738-5p, hsa-miR-4743-3p, hsa-miR-4748, hsa-miR-4752, hsa-miR-4753-3p, hsa-miR-4755-3p, hsa-miR-4755-5p, hsa-miR-4756-3p, hsa-miR-4757-5p, hsa-miR-4768-3p, hsa-miR-4768-5p, hsa-miR-4775, hsa-miR-4778-3p, hsa-miR-4779, hsa-miR-4781-3p, hsa-miR-4786-3p, hsa-miR-4786-5p, hsa-miR-4789-5p, hsa-miR-4797-3p, hsa-miR-4803, hsa-miR-483-5p, hsa-miR-484,
hsa-miR-485-5p, hsa-miR-491-5p, hsa-miR-498-5p, hsa-miR-5001-3p, hsa-miR-5002-5p, hsa-miR-5003-3p, hsa-miR-5006-3p, hsa-miR-500b-3p, hsa-miR-5010-3p, hsa-miR-5011-5p, hsa-miR-5087, hsa-miR-5093, hsa-miR-510-5p, hsa-miR-5100, hsa-miR-512-5p, hsa-miR-513a-3p, hsa-miR-513c-3p, hsa-miR-515-5p, hsa-miR-5190, hsa-miR-5192, hsa-miR-5193, hsa-miR-5194, hsa-miR-519d-5p, hsa-miR-519e-5p, hsa-miR-520a-5p,
hsa-miR-525-5p, hsa-miR-526b-5p, hsa-miR-544a, hsa-miR-548a-5p, hsa-miR-548ab, hsa-miR-548ac, hsa-miR-548ad-5p, hsa-miR-548ae-5p, hsa-miR-548aj-5p, hsa-miR-548ak, hsa-miR-548am-5p, hsa-miR-548ap-5p, hsa-miR-548aq-5p, hsa-miR-548ar-5p, hsa-miR-548as-3p, hsa-miR-548as-5p, hsa-miR-548au-5p, hsa-miR-548av-5p, hsa-miR-548aw, hsa-miR-548ay-5p, hsa-miR-548az-5p, hsa-miR-548b-3p, hsa-miR-548b-5p, hsa-miR-548bb-3p, hsa-miR-548bb-5p,
hsa-miR-548c-3p, hsa-miR-548c-5p, hsa-miR-548d-3p, hsa-miR-548d-5p, hsa-miR-548f-5p, hsa-miR-548g-5p, hsa-miR-548h-3p, hsa-miR-548h-5p, hsa-miR-548i, hsa-miR-548j-5p, hsa-miR-548k, hsa-miR-548l, hsa-miR-548n, hsa-miR-548o-5p, hsa-miR-548s, hsa-miR-548t-5p, hsa-miR-548w, hsa-miR-548x-5p, hsa-miR-548y, hsa-miR-548z, hsa-miR-550a-3p, hsa-miR-552-3p, hsa-miR-5571-5p, hsa-miR-5580-3p, hsa-miR-5581-3p,
hsa-miR-5585-3p, hsa-miR-5586-3p, hsa-miR-5587-5p, hsa-miR-559, hsa-miR-5682, hsa-miR-5685, hsa-miR-569, hsa-miR-5690, hsa-miR-5692a, hsa-miR-5693, hsa-miR-5695, hsa-miR-570-3p, hsa-miR-574-5p, hsa-miR-576-3p, hsa-miR-578, hsa-miR-5787, hsa-miR-580-5p, hsa-miR-588, hsa-miR-590-3p, hsa-miR-597-3p, hsa-miR-599, hsa-miR-603, hsa-miR-607, hsa-miR-6079, hsa-miR-608,
hsa-miR-6131, hsa-miR-616-5p, hsa-miR-620, hsa-miR-623, hsa-miR-627-3p, hsa-miR-633, hsa-miR-640, hsa-miR-648, hsa-miR-6499-3p, hsa-miR-6500-3p, hsa-miR-6504-3p, hsa-miR-6507-5p, hsa-miR-6509-5p, hsa-miR-6512-3p, hsa-miR-6513-3p, hsa-miR-6513-5p, hsa-miR-6514-3p, hsa-miR-6515-3p, hsa-miR-652-3p, hsa-miR-653-5p, hsa-miR-660-3p, hsa-miR-665, hsa-miR-6720-5p, hsa-miR-6727-3p, hsa-miR-6731-5p,
hsa-miR-6734-5p, hsa-miR-6737-5p, hsa-miR-6738-3p, hsa-miR-6738-5p, hsa-miR-6740-3p, hsa-miR-6740-5p, hsa-miR-6742-3p, hsa-miR-6744-3p, hsa-miR-6747-3p, hsa-miR-6747-5p, hsa-miR-6749-3p, hsa-miR-6756-3p, hsa-miR-6758-3p, hsa-miR-6758-5p, hsa-miR-6759-3p, hsa-miR-6766-3p, hsa-miR-6776-5p, hsa-miR-6778-5p, hsa-miR-6779-5p, hsa-miR-6780a-5p, hsa-miR-6780b-5p, hsa-miR-6782-5p, hsa-miR-6783-3p, hsa-miR-6783-5p, hsa-miR-6785-5p,
hsa-miR-6787-3p, hsa-miR-6788-5p, hsa-miR-6790-3p, hsa-miR-6791-3p, hsa-miR-6793-3p, hsa-miR-6799-5p, hsa-miR-6801-5p, hsa-miR-6806-5p, hsa-miR-6807-5p, hsa-miR-6808-5p, hsa-miR-6809-3p, hsa-miR-6812-5p, hsa-miR-6817-3p, hsa-miR-6818-5p, hsa-miR-6819-3p, hsa-miR-6819-5p, hsa-miR-6821-3p, hsa-miR-6825-5p, hsa-miR-6826-3p, hsa-miR-6829-3p, hsa-miR-6832-3p, hsa-miR-6832-5p, hsa-miR-6833-3p, hsa-miR-6834-5p, hsa-miR-6836-3p,
hsa-miR-6838-3p, hsa-miR-6843-3p, hsa-miR-6845-3p, hsa-miR-6848-3p, hsa-miR-6849-3p, hsa-miR-6850-3p, hsa-miR-6852-5p, hsa-miR-6854-5p, hsa-miR-6855-5p, hsa-miR-6857-5p, hsa-miR-6861-5p, hsa-miR-6867-5p, hsa-miR-6868-3p, hsa-miR-6871-3p, hsa-miR-6872-3p, hsa-miR-6873-3p, hsa-miR-6875-3p, hsa-miR-6877-3p, hsa-miR-6878-3p, hsa-miR-6878-5p, hsa-miR-6883-5p, hsa-miR-6884-5p, hsa-miR-6888-3p, hsa-miR-6890-3p, hsa-miR-6890-5p,
hsa-miR-6891-5p, hsa-miR-6892-5p, hsa-miR-6893-5p, hsa-miR-6894-3p, hsa-miR-6895-3p, hsa-miR-7-5p, hsa-miR-708-3p, hsa-miR-7106-5p, hsa-miR-7107-5p, hsa-miR-7108-3p, hsa-miR-7109-3p, hsa-miR-7110-3p, hsa-miR-7114-5p, hsa-miR-7151-3p, hsa-miR-7152-5p, hsa-miR-7155-5p, hsa-miR-7158-3p, hsa-miR-7160-5p, hsa-miR-764, hsa-miR-765, hsa-miR-766-5p, hsa-miR-769-3p, hsa-miR-769-5p, hsa-miR-7845-5p, hsa-miR-7974,
hsa-miR-7977, hsa-miR-8054, hsa-miR-8055, hsa-miR-8056, hsa-miR-8068, hsa-miR-8073, hsa-miR-8079, hsa-miR-8085, hsa-miR-8485, hsa-miR-873-5p, hsa-miR-875-3p, hsa-miR-876-3p, hsa-miR-877-3p, hsa-miR-887-5p, hsa-miR-889-5p, hsa-miR-921, hsa-miR-92a-2-5p, hsa-miR-92a-3p, hsa-miR-92b-3p, hsa-miR-92b-5p, hsa-miR-935, hsa-miR-939-3p, hsa-miR-940, hsa-miR-95-5p, hsa-miR-96-5p,
hsa-miR-98-3p, hsa-miR-98-5p

microRNA set: calcium channel regulator activity (GO:0005246)
